Gene list: klf13
Species: Homo sapiens
Database: Harmonizome dataset GeneRIF Biological Term Annotations
Description: Kruppel-like factor 13. KLF13 belongs to a family of transcription factors that contain 3 classical zinc finger DNA-binding domains consisting of a zinc atom tetrahedrally coordinated by 2 cysteines and 2 histidines (C2H2 motif). These transcription factors bind to GC-rich sequences and related GT and CACCC boxes (Scohy et al., 2000 [PubMed 11087666]).[supplied by OMIM, Mar 2008] (NCBI Entrez Gene Database, 51621)
Set type: biological term
Association: gene-biological term associations from literature-supported statements describing functions of genes
Measurement: association by literature curation

Genes (6):
- PRP4K (pre-mRNA processing factor kinase PRP4K)
- CCL5 (C-C motif chemokine ligand 5)
- KLF9 (KLF transcription factor 9)
- KLF13 (KLF transcription factor 13)
- FBXW7 (F-box and WD repeat domain containing 7)
- BMPR2 (bone morphogenetic protein receptor type 2)
